Organism: Mus musculus
Source: DIANA-TarBase v9

Targets supported by HITS-CLIP (1):
Appbp2

microRNA: mmu-miR-3102-5p
